GO term: xylosyl alpha-1,3-xylosyltransferase activity
Species: Mus musculus
Database: Gene Ontology annotations
Description: Catalyzes the reaction: UDP-alpha-D-xylose + [protein with EGF-like domain]-3-O-(alpha-D-xylosyl-(1->3)-beta-D-glucosyl)-L-serine = UDP + [protein with EGF-like domain]-3-O-(alpha-D-xylosyl-(1->3)-alpha-D-xylosyl-(1->3)-beta-D-glucosyl)-L-serine. The enzyme, found in animals and insects, is involved in the biosynthesis of the alpha-D-xylosyl-(1->3)-alpha-D-xylosyl-(1->3)- beta-D-glucosyl trisaccharide on epidermal growth factor-like (EGF- like) domains.
Identifier: GO:0140560
Parent terms: is a UDP-xylosyltransferase activity
Aspect: molecular function
Evidence codes: EXP inferred from experiment; IBA biological aspect of ancestor; IEA electronic annotation; ISO sequence orthology; ISS sequence or structural similarity

Genes annotated directly (1):
- Xxylt1 (xyloside xylosyltransferase 1): enables, EXP PMID:26414444; IEA; ISS; IBA; 1 more
